# ossification of the posterior longitudinal ligament of spine

Organism: Mus musculus
Source: Rat Genome Database disease ontology annotations
Evidence codes: IAGP association of genotype and phenotype; ISO sequence orthology

A connective tissue disease characterized by ectopic ossification of the posterior longitudinal spinal ligament resulting in spinal cord compression, myelopathy and hyperreflexia.

Genes annotated directly (2):
- Enpp1 (ectonucleotide pyrophosphatase/phosphodiesterase 1): IAGP from MouseDO | severity, ISO PMID:15834329
- Bmp4 (bone morphogenetic protein 4): susceptibility, ISO PMID:21034624

Identifier: DOID:0060887
Synonyms: OPLL
Parent terms: is a Ossification of Posterior Longitudinal Ligament
